Organism: Dictyostelium discoideum
Source: Gene Ontology annotations
Aspect: molecular function
Evidence codes: IDA direct assay

Genes annotated directly (7):
- carA-1 (G-protein-coupled receptor): enables, IDA (has input rapA; part of post-translational protein targeting to membrane, translocation) PMID:21103944
- carA-2 (G-protein-coupled receptor): enables, IDA (has input rapA; part of post-translational protein targeting to membrane, translocation) PMID:21103944
- DDB_G0269934: enables, IDA (has input rasB; has input rasD; has input rasG; has input rasS; has input rapA) PMID:32531280
- gpaB (G-protein subunit alpha 2): enables, IDA (has input rapA; part of post-translational protein targeting to membrane, translocation) PMID:21103944
- gskA (GSK family protein kinase): enables, IDA PMID:23135995
- psrA (protein phosphatase 2A regulatory subunit): enables, IDA (has input rasC; has input rasD; part of cellular response to cAMP) PMID:26424797
- rapgap1 (RapGAP/RanGAP domain-containing protein): enables, IDA (has input rapA) PMID:18039932

Further genes annotated to more specific terms (257):
gacD, DDB_G0286173, DDB_G0274803, carC, DDB_G0273467, DDB_G0282943, DDB_G0268034, gacZ, gacFF, trappc4, DDB_G0275421, rdiB, DDB_G0276395, gxcI, DDB_G0271288, DDB_G0289577, gacG, DDB_G0288811, DDB_G0282941, DDB_G0292124, DDB_G0279099, gxcK, DDB_G0285401, gxcII, DDB_G0280143,
tbck, gxcC, DDB_G0282575, zizA, DDB_G0271806, elmoF, DDB_G0275843, gxcX, DDB_G0270692, DDB_G0272486, DDB_G0278267, rdiA, DDB_G0284825, gxcW, DDB_G0292160, gxcAA, DDB_G0271844, gacJ, zizD, gacO, ngap, gacA, DDB_G0280165, DDB_G0289909, gefF,
gxcKK, DDB_G0290597, gacI, DDB_G0282055, gefC, xacB, DDB_G0284177, DDB_G0291510, DDB_G0280527, DDB_G0270856, gxcE, gefK, trappc10-1, gefW, cnrF, gefR, DDB_G0269052, eIF5, gxcG, DDB_G0275337, gacK, gacP, DDB_G0274041, gefS, DDB_G0276549,
trappc3, DDB_G0283567, nfaA, gxcV, gbpC, fam45, DDB_G0280481, DDB_G0292036, DDB_G0280221, gxcFF, DDB_G0291115, gefB, gefM, DDB_G0285073, DDB_G0282303, gefL, gefI, DDB_G0277675, DDB_G0279477, gefY, gxcJ, DDB_G0288589, DG1122, DDB_G0288949, DDB_G0284213,
bub2, gxcO, gxcT, docB, DDB_G0281111, DDB_G0275401, gxcBB, gefH, eIF2b4, sec23, gacEE, DDB_G0289495, DDB_G0268820, DDB_G0275603, gxcM, gefBB, gxcU, DDB_G0292396, DDB_G0278897, rapA, myoM, gefA, p2xA, gefQ, ak1,
gxcQ, docA, mapbpip, gflD, gxcB, DDB_G0269982, DDB_G0286695, DDB_G0288323, mgp3, gefJ, DDB_G0279511, DDB_G0274183, gefP, elmoB, eIF2b3, xacC, DDB_G0281809, gxcEE, gacW, xacA, eIF2b5, DDB_G0281759, DDB_G0289917, DDB_G0280955, gxcS,
gacH, gacY, eIF2b2, secG, gefV, DDB_G0286137, DDB_G0290369, gxcP, DDB_G0277967, DDB_G0277789, gefG, gxcDD, gacQ, sec61b, DDB_G0289735, gxcA, gacS, DDB_G0279649, mon1, kxcA, rapgapB, DDB_G0279241, gacR, gxcH, DDB_G0281891,
DDB_G0281627, DDB_G0282583, roco5, DDB_G0284065, gbpD, DDB_G0276961, phgA, DDB_G0286817, DDB_G0289033, DDB_G0283285, gacJJ, gxcF, DDB_G0275571, gxcZ, gacU, gacT, DDB_G0273831, gxcL, trappc10-2, darA, DDB_G0273033, DDB_G0286167, gefE, gefD, DDB_G0279937,
efa1B, gacL, gxcN, DDB_G0272038, DDB_G0287379, mgp4, docC, gefN, DDB_G0284995, zizB, DDB_G0288977, gxcHH, DDB_G0270858, DDB_G0295717, gxcY, gacV, Dd5P4, gxcCC, DDB_G0290771, DDB_G0278181, mgp2, DDB_G0275413, DDB_G0273101, kxcB, eIF2b1,
gacC, DDB_G0273579, zizC, gxcJJ, DDB_G0279741, DDB_G0285563, gxcR, DDB_G0283055, gefX, DDB_G0281137, gxcD, DDB_G0287935, ndrC, gefAA, gapA, DDB_G0295827, DDB_G0285871, gacE, DDB_G0292148, DDB_G0274211, gxcGG, rabif, gacF, DDB_G0275345, gefO,
gacX, DDB_G0291948, docD, tbcD, DDB_G0267538, DDB_G0283057, rgaA

GO term: GTPase regulator activity
Binds to and modulates the activity of a GTPase.
Identifier: GO:0030695
Parent terms: is a nucleoside-triphosphatase regulator activity
Child terms with annotated genes: guanyl-nucleotide exchange factor activity (130); guanyl-nucleotide exchange factor adaptor activity (1); GDP-dissociation inhibitor activity (5); GTPase inhibitor activity (2); GTPase activator activity (135)
